Organism: Saccharomyces cerevisiae S288C
Source: Saccharomyces Genome Database phenotype annotations (part 1 of 7)

Genes whose perturbation gives this phenotype (964):
- RUD3: null, homozygous diploid, systematic mutation set, mutant displays greatly reduced growth in rich medium after exposure to air-drying stress for one da PMID:18224659; null, homozygous diploid, systematic mutation set, pooled mutants subject to three cycles of growth to post-dia, 2-fold or greater decreased survival after the treatment PMID:20963216
- GLO3: null, homozygous diploid, systematic mutation set, mutant displays greatly reduced growth in rich medium after exposure to air-drying stress for one da PMID:18224659
- YPR146C: null, homozygous diploid, systematic mutation set, pooled mutants subject to three cycles of growth to post-dia, 2-fold or greater decreased survival after the treatment PMID:20963216
- SSH1: null, homozygous diploid, systematic mutation set, pooled mutants subject to three cycles of growth to post-dia, 2-fold or greater decreased survival after the treatment PMID:20963216
- MRPL20: null, systematic mutation set, less than 10% viability after dehydration stress PMID:22181064
- ACS1: null, homozygous diploid, systematic mutation set, pooled mutants subject to three cycles of growth to post-dia, 2-fold or greater decreased survival after the treatment PMID:20963216
- MDL2 (ATP-binding cassette permease MDL2): null, homozygous diploid, systematic mutation set, pooled mutants subject to three cycles of growth to post-dia, 2-fold or greater decreased survival after the treatment PMID:20963216
- CSF1 (Csf1p): null, homozygous diploid, systematic mutation set, mutant displays greatly reduced growth in rich medium after exposure to air-drying stress for one da PMID:18224659; null, homozygous diploid, systematic mutation set, pooled mutants subject to three cycles of growth to post-dia, 2-fold or greater decreased survival after the treatment PMID:20963216
- SCO1: null, homozygous diploid, systematic mutation set, pooled mutants subject to three cycles of growth to post-dia, 2-fold or greater decreased survival after the treatment PMID:20963216
- GIP4: null, homozygous diploid, systematic mutation set, mutant displays greatly reduced growth in rich medium after exposure to air-drying stress for one da PMID:18224659
- MRPL6 (mitochondrial 54S ribosomal protein uL6m MRPL6): null, homozygous diploid, systematic mutation set, mutant displays greatly reduced growth in rich medium after exposure to air-drying stress for one da PMID:18224659
- CBS1 (Cbs1p): null, homozygous diploid, systematic mutation set, pooled mutants subject to three cycles of growth to post-dia, 2-fold or greater decreased survival after the treatment PMID:20963216
- SNF7: null, homozygous diploid, systematic mutation set, pooled mutants subject to three cycles of growth to post-dia, 2-fold or greater decreased survival after the treatment PMID:20963216
- NHA1: null, systematic mutation set, less than 10% viability after dehydration stress PMID:22181064
- CHS7: null, homozygous diploid, systematic mutation set, pooled mutants subject to three cycles of growth to post-dia, 2-fold or greater decreased survival after the treatment PMID:20963216
- SCJ1: null, homozygous diploid, systematic mutation set, pooled mutants subject to three cycles of growth to post-dia, 2-fold or greater decreased survival after the treatment PMID:20963216
- TPK1: null, classical genetics, mutants grown to post-diauxic phase and then subject to desi, moderately affected with 35-60% survival after desiccation PMID:20963216
- ARX1: null, homozygous diploid, systematic mutation set, pooled mutants subject to three cycles of growth to post-dia, 2-fold or greater decreased survival after the treatment PMID:20963216
- NKP2: null, homozygous diploid, systematic mutation set, mutant displays greatly reduced growth in rich medium after exposure to air-drying stress for one da PMID:18224659
- YDR433W: null, homozygous diploid, systematic mutation set, mutant displays greatly reduced growth in rich medium after exposure to air-drying stress for one da PMID:18224659; null, systematic mutation set, less than 10% viability after dehydration stress PMID:22181064
- VAM3: null, homozygous diploid, systematic mutation set, pooled mutants subject to three cycles of growth to post-dia, 2-fold or greater decreased survival after the treatment PMID:20963216
- DCC1: null, homozygous diploid, systematic mutation set, mutant displays greatly reduced growth in rich medium after exposure to air-drying stress for one da PMID:18224659
- YNL190W: null, classical genetics PMID:22442684
- PAR32: null, homozygous diploid, systematic mutation set, pooled mutants subject to three cycles of growth to post-dia, 2-fold or greater decreased survival after the treatment PMID:20963216
- YLR269C: null, homozygous diploid, systematic mutation set, pooled mutants subject to three cycles of growth to post-dia, 2-fold or greater decreased survival after the treatment PMID:20963216
- MDM36: null, homozygous diploid, systematic mutation set, pooled mutants subject to three cycles of growth to post-dia, 2-fold or greater decreased survival after the treatment PMID:20963216
- TIS11: null, systematic mutation set, less than 10% viability after dehydration stress PMID:22181064
- SEC66: null, homozygous diploid, systematic mutation set, mutant displays greatly reduced growth in rich medium after exposure to air-drying stress for one da PMID:18224659
- YDR048C: null, homozygous diploid, systematic mutation set, pooled mutants subject to three cycles of growth to post-dia, 2-fold or greater decreased survival after the treatment PMID:20963216
- FUN30: null, homozygous diploid, systematic mutation set, mutant displays greatly reduced growth in rich medium after exposure to air-drying stress for one da PMID:18224659; null, homozygous diploid, systematic mutation set, pooled mutants subject to three cycles of growth to post-dia, 2-fold or greater decreased survival after the treatment PMID:20963216
- MSS116: null, homozygous diploid, systematic mutation set, mutant displays greatly reduced growth in rich medium after exposure to air-drying stress for one da PMID:18224659; null, homozygous diploid, systematic mutation set, pooled mutants subject to three cycles of growth to post-dia, 2-fold or greater decreased survival after the treatment PMID:20963216
- YIA6: null, homozygous diploid, systematic mutation set, pooled mutants subject to three cycles of growth to post-dia, 2-fold or greater decreased survival after the treatment PMID:20963216
- ATG7: null, homozygous diploid, systematic mutation set, pooled mutants subject to three cycles of growth to post-dia, 2-fold or greater decreased survival after the treatment PMID:20963216
- MRPL31: null, homozygous diploid, systematic mutation set, pooled mutants subject to three cycles of growth to post-dia, 2-fold or greater decreased survival after the treatment PMID:20963216
- APS3: null, homozygous diploid, systematic mutation set, pooled mutants subject to three cycles of growth to post-dia, 2-fold or greater decreased survival after the treatment PMID:20963216
- PEP4: null, homozygous diploid, systematic mutation set, pooled mutants subject to three cycles of growth to post-dia, 2-fold or greater decreased survival after the treatment PMID:20963216
- SIN3 (transcriptional regulator SIN3): null, homozygous diploid, systematic mutation set, mutant displays greatly reduced growth in rich medium after exposure to air-drying stress for one da PMID:18224659; null, classical genetics, mutants grown to post-diauxic phase and then subject to desi, severely affected with 10-34% survival after desiccation PMID:20963216; null, homozygous diploid, systematic mutation set, pooled mutants subject to three cycles of growth to post-dia, 2-fold or greater decreased survival after the treatment PMID:20963216
- AIM22: null, homozygous diploid, systematic mutation set, pooled mutants subject to three cycles of growth to post-dia, 2-fold or greater decreased survival after the treatment PMID:20963216
- RRF1: null, homozygous diploid, systematic mutation set, mutant displays greatly reduced growth in rich medium after exposure to air-drying stress for one da PMID:18224659; null, systematic mutation set, less than 10% viability after dehydration stress PMID:22181064
- RSM25: null, homozygous diploid, systematic mutation set, mutant displays greatly reduced growth in rich medium after exposure to air-drying stress for one da PMID:18224659
- BER1: null, homozygous diploid, systematic mutation set, pooled mutants subject to three cycles of growth to post-dia, 2-fold or greater decreased survival after the treatment PMID:20963216
- NCS2: null, homozygous diploid, systematic mutation set, pooled mutants subject to three cycles of growth to post-dia, 2-fold or greater decreased survival after the treatment PMID:20963216
- RER1: null, homozygous diploid, systematic mutation set, pooled mutants subject to three cycles of growth to post-dia, 2-fold or greater decreased survival after the treatment PMID:20963216
- YMR315W: null, homozygous diploid, systematic mutation set, pooled mutants subject to three cycles of growth to post-dia, 2-fold or greater decreased survival after the treatment PMID:20963216
- AIM10: null, systematic mutation set, less than 10% viability after dehydration stress PMID:22181064
- KRE1: null, classical genetics, mutants grown to post-diauxic phase and then subject to desi, severely affected with 10-34% survival after desiccation PMID:20963216; null, homozygous diploid, systematic mutation set, pooled mutants subject to three cycles of growth to post-dia, 2-fold or greater decreased survival after the treatment PMID:20963216
- YMR320W: null, systematic mutation set, less than 10% viability after dehydration stress PMID:22181064
- ALG6: null, homozygous diploid, systematic mutation set, pooled mutants subject to three cycles of growth to post-dia, 2-fold or greater decreased survival after the treatment PMID:20963216
- UPS2: null, homozygous diploid, systematic mutation set, pooled mutants subject to three cycles of growth to post-dia, 2-fold or greater decreased survival after the treatment PMID:20963216
- GCV3: null, homozygous diploid, systematic mutation set, pooled mutants subject to three cycles of growth to post-dia, 2-fold or greater decreased survival after the treatment PMID:20963216
- BRE2: null, homozygous diploid, systematic mutation set, pooled mutants subject to three cycles of growth to post-dia, 2-fold or greater decreased survival after the treatment PMID:20963216
- PRE9: null, homozygous diploid, systematic mutation set, pooled mutants subject to three cycles of growth to post-dia, 2-fold or greater decreased survival after the treatment PMID:20963216
- VPS41: null, homozygous diploid, systematic mutation set, pooled mutants subject to three cycles of growth to post-dia, 2-fold or greater decreased survival after the treatment PMID:20963216
- HSP150: null, homozygous diploid, systematic mutation set, pooled mutants subject to three cycles of growth to post-dia, 2-fold or greater decreased survival after the treatment PMID:20963216
- MFB1: null, homozygous diploid, systematic mutation set, pooled mutants subject to three cycles of growth to post-dia, 2-fold or greater decreased survival after the treatment PMID:20963216
- IMP2: null, homozygous diploid, systematic mutation set, mutant displays greatly reduced growth in rich medium after exposure to air-drying stress for one da PMID:18224659
- ADI1: null, systematic mutation set, less than 10% viability after dehydration stress PMID:22181064
- MRP49: null, homozygous diploid, systematic mutation set, pooled mutants subject to three cycles of growth to post-dia, 2-fold or greater decreased survival after the treatment PMID:20963216
- YAP3: null, homozygous diploid, systematic mutation set, pooled mutants subject to three cycles of growth to post-dia, 2-fold or greater decreased survival after the treatment PMID:20963216
- NSG1: null, homozygous diploid, systematic mutation set, pooled mutants subject to three cycles of growth to post-dia, 2-fold or greater decreased survival after the treatment PMID:20963216
- YBL053W: null, systematic mutation set, less than 10% viability after dehydration stress PMID:22181064
- RAD1: null, classical genetics, mutants grown to post-diauxic phase and then subject to desi, moderately affected with 35-60% survival after desiccation PMID:20963216
- TPS2: null, homozygous diploid, systematic mutation set, mutant displays greatly reduced growth in rich medium after exposure to air-drying stress for one da PMID:18224659
- EMP70 (Emp70p): null, homozygous diploid, systematic mutation set, pooled mutants subject to three cycles of growth to post-dia, 2-fold or greater decreased survival after the treatment PMID:20963216
- SPT3: null, homozygous diploid, systematic mutation set, mutant displays greatly reduced growth in rich medium after exposure to air-drying stress for one da PMID:18224659
- NCE102 (Nce102p): null, homozygous diploid, systematic mutation set, pooled mutants subject to three cycles of growth to post-dia, 2-fold or greater decreased survival after the treatment PMID:20963216
- SND3: null, homozygous diploid, systematic mutation set, mutant displays greatly reduced growth in rich medium after exposure to air-drying stress for one da PMID:18224659
- MRP10: null, systematic mutation set, less than 10% viability after dehydration stress PMID:22181064
- PAT1: null, homozygous diploid, systematic mutation set, mutant displays greatly reduced growth in rich medium after exposure to air-drying stress for one da PMID:18224659
- VAN1: null, homozygous diploid, systematic mutation set, pooled mutants subject to three cycles of growth to post-dia, 2-fold or greater decreased survival after the treatment PMID:20963216
- PHO2 (Pho2p): null, homozygous diploid, systematic mutation set, mutant displays greatly reduced growth in rich medium after exposure to air-drying stress for one da PMID:18224659
- TRM1: null, homozygous diploid, systematic mutation set, pooled mutants subject to three cycles of growth to post-dia, 2-fold or greater decreased survival after the treatment PMID:20963216
- TOP1: null, homozygous diploid, systematic mutation set, pooled mutants subject to three cycles of growth to post-dia, 2-fold or greater decreased survival after the treatment PMID:20963216
- MTM1: null, homozygous diploid, systematic mutation set, pooled mutants subject to three cycles of growth to post-dia, 2-fold or greater decreased survival after the treatment PMID:20963216
- MRS2: null, homozygous diploid, systematic mutation set, pooled mutants subject to three cycles of growth to post-dia, 2-fold or greater decreased survival after the treatment PMID:20963216
- JID1: null, homozygous diploid, systematic mutation set, mutant displays greatly reduced growth in rich medium after exposure to air-drying stress for one da PMID:18224659; null, homozygous diploid, systematic mutation set, pooled mutants subject to three cycles of growth to post-dia, 2-fold or greater decreased survival after the treatment PMID:20963216
- ATG17: null, homozygous diploid, systematic mutation set, mutant displays greatly reduced growth in rich medium after exposure to air-drying stress for one da PMID:18224659; null, homozygous diploid, systematic mutation set, pooled mutants subject to three cycles of growth to post-dia, 2-fold or greater decreased survival after the treatment PMID:20963216
- COX16: null, homozygous diploid, systematic mutation set, pooled mutants subject to three cycles of growth to post-dia, 2-fold or greater decreased survival after the treatment PMID:20963216
- YAL056C-A: null, homozygous diploid, systematic mutation set, pooled mutants subject to three cycles of growth to post-dia, 2-fold or greater decreased survival after the treatment PMID:20963216
- HMO1: null, homozygous diploid, systematic mutation set, mutant displays greatly reduced growth in rich medium after exposure to air-drying stress for one da PMID:18224659
- MDH1: null, homozygous diploid, systematic mutation set, pooled mutants subject to three cycles of growth to post-dia, 2-fold or greater decreased survival after the treatment PMID:20963216; null, classical genetics, cultures grown to saturation and then desiccated, decreased viability, attributed to defective respiratory growth PMID:21840858; null, systematic mutation set, cultures grown to saturation and then desiccated, decreased viability PMID:21840858
- MSN2: null, classical genetics, mutants grown to post-diauxic phase and then subject to desi, moderately affected with 35-60% survival after desiccation PMID:20963216; null, homozygous diploid, systematic mutation set, pooled mutants subject to three cycles of growth to post-dia, 2-fold or greater decreased survival after the treatment PMID:20963216
- MRPL35: null, homozygous diploid, systematic mutation set, pooled mutants subject to three cycles of growth to post-dia, 2-fold or greater decreased survival after the treatment PMID:20963216
- BLM10: null, classical genetics, mutants grown to post-diauxic phase and then subject to desi, severely affected with 10-34% survival after desiccation PMID:20963216; null, homozygous diploid, systematic mutation set, pooled mutants subject to three cycles of growth to post-dia, 2-fold or greater decreased survival after the treatment PMID:20963216
- MAG2: null, homozygous diploid, systematic mutation set, pooled mutants subject to three cycles of growth to post-dia, 2-fold or greater decreased survival after the treatment PMID:20963216
- SRO9: null, homozygous diploid, systematic mutation set, mutant displays greatly reduced growth in rich medium after exposure to air-drying stress for one da PMID:18224659
- MRX19: null, homozygous diploid, systematic mutation set, mutant displays greatly reduced growth in rich medium after exposure to air-drying stress for one da PMID:18224659; null, homozygous diploid, systematic mutation set, pooled mutants subject to three cycles of growth to post-dia, 2-fold or greater decreased survival after the treatment PMID:20963216
- VPS16: null, homozygous diploid, systematic mutation set, mutant displays greatly reduced growth in rich medium after exposure to air-drying stress for one da PMID:18224659
- SWD3: null, homozygous diploid, systematic mutation set, pooled mutants subject to three cycles of growth to post-dia, 2-fold or greater decreased survival after the treatment PMID:20963216
- DSS1 (exoribonuclease II): null, homozygous diploid, systematic mutation set, pooled mutants subject to three cycles of growth to post-dia, 2-fold or greater decreased survival after the treatment PMID:20963216
- MRPL37: null, systematic mutation set, less than 10% viability after dehydration stress PMID:22181064
- LRP1: null, homozygous diploid, systematic mutation set, pooled mutants subject to three cycles of growth to post-dia, 2-fold or greater decreased survival after the treatment PMID:20963216
- COX14: null, homozygous diploid, systematic mutation set, pooled mutants subject to three cycles of growth to post-dia, 2-fold or greater decreased survival after the treatment PMID:20963216
- NPR3: null, homozygous diploid, systematic mutation set, pooled mutants subject to three cycles of growth to post-dia, 2-fold or greater decreased survival after the treatment PMID:20963216
- ECM18: null, homozygous diploid, systematic mutation set, pooled mutants subject to three cycles of growth to post-dia, 2-fold or greater decreased survival after the treatment PMID:20963216
- YAK1: null, homozygous diploid, systematic mutation set, mutant displays greatly reduced growth in rich medium after exposure to air-drying stress for one da PMID:18224659; null, classical genetics, mutants grown to post-diauxic phase and then subject to desi, moderately affected with 35-60% survival after desiccation PMID:20963216; null, homozygous diploid, systematic mutation set, pooled mutants subject to three cycles of growth to post-dia, 2-fold or greater decreased survival after the treatment PMID:20963216
- PIN4: null, homozygous diploid, systematic mutation set, pooled mutants subject to three cycles of growth to post-dia, 2-fold or greater decreased survival after the treatment PMID:20963216
- GDS1: null, homozygous diploid, systematic mutation set, pooled mutants subject to three cycles of growth to post-dia, 2-fold or greater decreased survival after the treatment PMID:20963216
- RPE1: null, homozygous diploid, systematic mutation set, pooled mutants subject to three cycles of growth to post-dia, 2-fold or greater decreased survival after the treatment PMID:20963216
- COX9: null, homozygous diploid, systematic mutation set, pooled mutants subject to three cycles of growth to post-dia, 2-fold or greater decreased survival after the treatment PMID:20963216
- APP1: null, homozygous diploid, systematic mutation set, pooled mutants subject to three cycles of growth to post-dia, 2-fold or greater decreased survival after the treatment PMID:20963216
- MMS22: null, homozygous diploid, systematic mutation set, mutant displays greatly reduced growth in rich medium after exposure to air-drying stress for one da PMID:18224659
- SUB1: null, homozygous diploid, systematic mutation set, pooled mutants subject to three cycles of growth to post-dia, 2-fold or greater decreased survival after the treatment PMID:20963216
- RAD52: null, homozygous diploid, systematic mutation set, mutant displays greatly reduced growth in rich medium after exposure to air-drying stress for one da PMID:18224659
- HTD2: null, homozygous diploid, systematic mutation set, pooled mutants subject to three cycles of growth to post-dia, 2-fold or greater decreased survival after the treatment PMID:20963216
- CTF8: null, homozygous diploid, systematic mutation set, pooled mutants subject to three cycles of growth to post-dia, 2-fold or greater decreased survival after the treatment PMID:20963216
- WHI2: null, homozygous diploid, systematic mutation set, mutant displays greatly reduced growth in rich medium after exposure to air-drying stress for one da PMID:18224659; null, homozygous diploid, systematic mutation set, pooled mutants subject to three cycles of growth to post-dia, 2-fold or greater decreased survival after the treatment PMID:20963216
- AIM18: null, homozygous diploid, systematic mutation set, pooled mutants subject to three cycles of growth to post-dia, 2-fold or greater decreased survival after the treatment PMID:20963216
- RHO2: null, homozygous diploid, systematic mutation set, pooled mutants subject to three cycles of growth to post-dia, 2-fold or greater decreased survival after the treatment PMID:20963216
- SIP3: null, homozygous diploid, systematic mutation set, pooled mutants subject to three cycles of growth to post-dia, 2-fold or greater decreased survival after the treatment PMID:20963216
- GIS1: null, homozygous diploid, systematic mutation set, pooled mutants subject to three cycles of growth to post-dia, 2-fold or greater decreased survival after the treatment PMID:20963216
- TOM1: null, homozygous diploid, systematic mutation set, pooled mutants subject to three cycles of growth to post-dia, 2-fold or greater decreased survival after the treatment PMID:20963216
- REX2: null, homozygous diploid, systematic mutation set, pooled mutants subject to three cycles of growth to post-dia, 2-fold or greater decreased survival after the treatment PMID:20963216
- SDS3 (Sds3p): null, systematic mutation set, less than 10% viability after dehydration stress PMID:22181064
- LAT1: null, homozygous diploid, systematic mutation set, pooled mutants subject to three cycles of growth to post-dia, 2-fold or greater decreased survival after the treatment PMID:20963216
- REE1: null, homozygous diploid, systematic mutation set, pooled mutants subject to three cycles of growth to post-dia, 2-fold or greater decreased survival after the treatment PMID:20963216
- MRPL27: null, homozygous diploid, systematic mutation set, mutant displays greatly reduced growth in rich medium after exposure to air-drying stress for one da PMID:18224659; null, systematic mutation set, less than 10% viability after dehydration stress PMID:22181064
- RPS9B: null, homozygous diploid, systematic mutation set, mutant displays greatly reduced growth in rich medium after exposure to air-drying stress for one da PMID:18224659
- AIT1: null, homozygous diploid, systematic mutation set, mutant displays greatly reduced growth in rich medium after exposure to air-drying stress for one da PMID:18224659
- YDR537C: null, homozygous diploid, systematic mutation set, pooled mutants subject to three cycles of growth to post-dia, 2-fold or greater decreased survival after the treatment PMID:20963216
- UBP3: null, homozygous diploid, systematic mutation set, pooled mutants subject to three cycles of growth to post-dia, 2-fold or greater decreased survival after the treatment PMID:20963216
- ATP17: null, homozygous diploid, systematic mutation set, mutant displays greatly reduced growth in rich medium after exposure to air-drying stress for one da PMID:18224659; null, homozygous diploid, systematic mutation set, pooled mutants subject to three cycles of growth to post-dia, 2-fold or greater decreased survival after the treatment PMID:20963216
- MRPL1: null, homozygous diploid, systematic mutation set, pooled mutants subject to three cycles of growth to post-dia, 2-fold or greater decreased survival after the treatment PMID:20963216
- ATP4: null, homozygous diploid, systematic mutation set, pooled mutants subject to three cycles of growth to post-dia, 2-fold or greater decreased survival after the treatment PMID:20963216
- YCL001W-A (uncharacterized protein): null, homozygous diploid, systematic mutation set, pooled mutants subject to three cycles of growth to post-dia, 2-fold or greater decreased survival after the treatment PMID:20963216
- YOR342C: null, systematic mutation set, less than 10% viability after dehydration stress PMID:22181064
- MAK3: null, homozygous diploid, systematic mutation set, pooled mutants subject to three cycles of growth to post-dia, 2-fold or greater decreased survival after the treatment PMID:20963216
- AIM11 (Aim11p): null, homozygous diploid, systematic mutation set, pooled mutants subject to three cycles of growth to post-dia, 2-fold or greater decreased survival after the treatment PMID:20963216
- FIS1: null, homozygous diploid, systematic mutation set, pooled mutants subject to three cycles of growth to post-dia, 2-fold or greater decreased survival after the treatment PMID:20963216
- PDB1: null, homozygous diploid, systematic mutation set, pooled mutants subject to three cycles of growth to post-dia, 2-fold or greater decreased survival after the treatment PMID:20963216
- RRG7: null, homozygous diploid, systematic mutation set, mutant displays greatly reduced growth in rich medium after exposure to air-drying stress for one da PMID:18224659; null, systematic mutation set, less than 10% viability after dehydration stress PMID:22181064
- YDR455C: null, homozygous diploid, systematic mutation set, pooled mutants subject to three cycles of growth to post-dia, 2-fold or greater decreased survival after the treatment PMID:20963216
- DFP4: null, homozygous diploid, systematic mutation set, pooled mutants subject to three cycles of growth to post-dia, 2-fold or greater decreased survival after the treatment PMID:20963216
- YPR099C: null, homozygous diploid, systematic mutation set, mutant displays greatly reduced growth in rich medium after exposure to air-drying stress for one da PMID:18224659; null, systematic mutation set, less than 10% viability after dehydration stress PMID:22181064
- SNT1: null, homozygous diploid, systematic mutation set, pooled mutants subject to three cycles of growth to post-dia, 2-fold or greater decreased survival after the treatment PMID:20963216
- COA4: null, homozygous diploid, systematic mutation set, pooled mutants subject to three cycles of growth to post-dia, 2-fold or greater decreased survival after the treatment PMID:20963216

Phenotype: desiccation resistance: decreased
The level of resistance to air-drying or desiccation stress.
Child terms with annotated genes: desiccation resistance: decreased (sirolimus) (1); desiccation resistance: decreased (potassium chloride) (1)
